# ligase activity

Organism: Mus musculus
Source: Gene Ontology annotations
Aspect: molecular function
Evidence codes: IEA electronic annotation; IMP mutant phenotype; ISO sequence orthology

Catalysis of the joining of two molecules, or two groups within a single molecule, using the energy from the hydrolysis of ATP, a similar triphosphate, or a pH gradient.

Genes annotated directly (3):
- Itch (itchy, E3 ubiquitin protein ligase): enables, IMP PMID:18246070
- Lig4 (ligase IV, DNA, ATP-dependent): enables, IEA; ISO
- Mdm2 (MDM2 proto-oncogene): enables, IEA; ISO

Genes annotated directly: enables, IEA (11):
Acaca, Acacb, Cdc34b, Dars2, Gatb, Gss, Mccc2, Pccb, Ube2dnl1, Ube2dnl2, Ube2q2l

Further genes annotated to more specific terms (149):
- Paics (phosphoribosylaminoimidazole carboxylase, phosphoribosylaminoribosylaminoimidazole, succinocarboxamide synthetase)
- Atp5mg (ATP synthase membrane subunit g)
- Nae1 (NEDD8 activating enzyme E1 subunit 1)
- Ctps1 (cytidine 5'-triphosphate synthase 1)
- Ttll8 (tubulin tyrosine ligase-like family, member 8)
- Fars2 (phenylalanine-tRNA synthetase 2, mitochondrial)
- Acsbg3 (acyl-CoA synthetase bubblegum family member 3)
- Wars2 (tryptophanyl tRNA synthetase 2 (mitochondrial))
- Atp5me (ATP synthase membrane subunit e)
- Ttll1 (tubulin tyrosine ligase-like 1)
- Rars2 (arginyl-tRNA synthetase 2, mitochondrial)
- Adss1 (adenylosuccinate synthase 1)
- Cars1 (cysteinyl-tRNA synthetase 1)
- Slc27a2 (solute carrier family 27 (fatty acid transporter), member 2)
- Glul (glutamate-ammonia ligase)
- Sars1 (seryl-tRNA synthetase 1)
- Tars3 (threonyl-tRNA synthetase 3)
- Aarsd1 (alanyl-tRNA synthetase domain containing 1)
- Mars1 (methionine-tRNA synthetase 1)
- Gclc (glutamate-cysteine ligase, catalytic subunit)
- Acsm1 (acyl-CoA synthetase medium-chain family member 1)
- Ttll10 (tubulin tyrosine ligase-like family, member 10)
- Ttl (tubulin tyrosine ligase)
- Suclg2 (succinate-Coenzyme A ligase, GDP-forming, beta subunit)
- Lars1 (leucyl-tRNA synthetase 1)
- Slc27a5 (solute carrier family 27 (fatty acid transporter), member 5)
- Aars1 (alanyl-tRNA synthetase 1)
- Hlcs (holocarboxylase synthetase (biotin- [propriony-Coenzyme A-carboxylase (ATP-hydrolysing)] ligase))
- Mthfd1 (methylenetetrahydrofolate dehydrogenase (NADP+ dependent), methenyltetrahydrofolate cyclohydrolase, formyltetrahydrofolate synthase)
- Acsm3 (acyl-CoA synthetase medium-chain family member 3)
- Mthfd1l (methylenetetrahydrofolate dehydrogenase (NADP+ dependent) 1-like)
- Rtca (RNA 3'-terminal phosphate cyclase)
- Atg5lrt (ATP synthase, H+ transporting, mitochondrial F0 complex, subunit G, retrotransposed)
- Uba1 (ubiquitin-like modifier activating enzyme 1)
- Fpgs (folylpolyglutamyl synthetase)
- Ttll4 (tubulin tyrosine ligase-like family, member 4)
- Rimkla (ribosomal modification protein rimK-like family member A)
- Ears2 (glutamyl-tRNA synthetase 2, mitochondrial)
- Adss2 (adenylosuccinate synthase 2)
- Acsl5 (acyl-CoA synthetase long-chain family member 5)
- Atp5f1e (ATP synthase F1 subunit epsilon)
- Atp5f1d (ATP synthase F1 subunit delta)
- Eprs1 (glutamyl-prolyl-tRNA synthetase 1)
- Uba2 (ubiquitin-like modifier activating enzyme 2)
- Acss3 (acyl-CoA synthetase short-chain family member 3)
- Dip2a (disco interacting protein 2 homolog A)
- Ghdc (GH3 domain containing)
- Wars1 (tryptophanyl-tRNA synthetase1)
- Acsm4 (acyl-CoA synthetase medium-chain family member 4)
- mt-Atp6 (ATP synthase 6, mitochondrial)
- Tars1 (threonyl-tRNA synthetase 1)
- Slc27a6 (solute carrier family 27 (fatty acid transporter), member 6)
- Sae1 (SUMO1 activating enzyme subunit 1)
- Pcca (propionyl-Coenzyme A carboxylase, alpha polypeptide)
- Slc27a4 (solute carrier family 27 (fatty acid transporter), member 4)
- Aacs (acetoacetyl-CoA synthetase)
- Ppcs (phosphopantothenoylcysteine synthetase)
- Hars2 (histidyl-tRNA synthetase 2)
- Suclg1 (succinate-CoA ligase, GDP-forming, alpha subunit)
- Dph6 (diphthamine biosynthesis 6)
- Dalrd3 (DALR anticodon binding domain containing 3)
- Lig3 (ligase III, DNA, ATP-dependent)
- Acsbg1 (acyl-CoA synthetase bubblegum family member 1)
- Acsbg2 (acyl-CoA synthetase bubblegum family member 2)
- Qrsl1 (glutaminyl-tRNA synthase (glutamine-hydrolyzing)-like 1)
- Lrrc47 (leucine rich repeat containing 47)
- Nadsyn1 (NAD synthetase 1)
- Ttll5 (tubulin tyrosine ligase-like family, member 5)
- Carns1 (carnosine synthase 1)
- Acsl3 (acyl-CoA synthetase long-chain family member 3)
- Gclm (glutamate-cysteine ligase, modifier subunit)
- Qars1 (glutaminyl-tRNA synthetase 1)
- Mthfsl (5, 10-methenyltetrahydrofolate synthetase-like)
- Atp5mf (ATP synthase membrane subunit f)
- Iars2 (isoleucine-tRNA synthetase 2, mitochondrial)
- Rlig1 (RNA 5'-phosphate and 3'-OH ligase 1)
- Vars1 (valyl-tRNA synthetase 1)
- Ttll11 (tubulin tyrosine ligase-like family, member 11)
- Mars2 (methionine-tRNA synthetase 2 (mitochondrial))
- mt-Atp8 (ATP synthase 8, mitochondrial)
- Uba7 (ubiquitin-like modifier activating enzyme 7)
- Uba5 (ubiquitin-like modifier activating enzyme 5)
- Farsb (phenylalanyl-tRNA synthetase, beta subunit)
- Zbtb8os (zinc finger and BTB domain containing 8 opposite strand)
- Tpgs1 (tubulin polyglutamylase complex subunit 1)
- Uba1y (ubiquitin-activating enzyme, Chr Y)
- Sars2 (seryl-aminoacyl-tRNA synthetase 2)
- Atp5f1c (ATP synthase F1 subunit gamma)
- Lig1 (ligase I, DNA, ATP-dependent)
- Ctps2 (cytidine 5'-triphosphate synthase 2)
- Atp5f1a (ATP synthase F1 subunit alpha)
- Ttll3 (tubulin tyrosine ligase-like family, member 3)
- Iars1 (isoleucyl-tRNA synthetase 1)
- Ttll6 (tubulin tyrosine ligase-like family, member 6)
- Cad (carbamoyl-phosphate synthetase 2, aspartate transcarbamylase, and dihydroorotase)
- Acsl1 (acyl-CoA synthetase long-chain family member 1)
- Asns (asparagine synthetase)
- Rars1 (arginyl-tRNA synthetase 1)
- Ttll13 (tubulin tyrosine ligase-like family, member 13)
- Ttll9 (tubulin tyrosine ligase-like family, member 9)
- Sucla2 (succinate-Coenzyme A ligase, ADP-forming, beta subunit)
- Ttll12 (tubulin tyrosine ligase-like family, member 12)
- Rtcb (RNA 2',3'-cyclic phosphate and 5'-OH ligase)
- Nars1 (asparaginyl-tRNA synthetase 1)
- Acsf3 (acyl-CoA synthetase family member 3)
- Gart (phosphoribosylglycinamide formyltransferase)
- Acsm5 (acyl-CoA synthetase medium-chain family member 5)
- Cps1 (carbamoyl-phosphate synthetase 1)
- Aars2 (alanyl-tRNA synthetase 2, mitochondrial)
- Uba3 (ubiquitin-like modifier activating enzyme 3)
- Rimklb (ribosomal modification protein rimK-like family member B)
- Atp5pb (ATP synthase peripheral stalk-membrane subunit b)
- Pcx (pyruvate carboxylase)
- Kars1 (lysyl-tRNA synthetase 1)
- Atg7 (autophagy related 7)
- Ttll7 (tubulin tyrosine ligase-like family, member 7)
- Yars2 (tyrosyl-tRNA synthetase 2 (mitochondrial))
- Mthfs (5, 10-methenyltetrahydrofolate synthetase)
- Farsa (phenylalanyl-tRNA synthetase, alpha subunit)
- Pfas (phosphoribosylformylglycinamidine synthase (FGAR amidotransferase))
- Dars1 (aspartyl-tRNA synthetase 1)
- Uba6 (ubiquitin-like modifier activating enzyme 6)
- Pars2 (prolyl-tRNA synthetase (mitochondrial)(putative))
- Acsf2 (acyl-CoA synthetase family member 2)
- Lars2 (leucyl-tRNA synthetase, mitochondrial)
- Yars1 (tyrosyl-tRNA synthetase 1)
- Gmps (guanine monophosphate synthetase)
- Ttll2 (tubulin tyrosine ligase-like family, member 2)
- Cars2 (cysteinyl-tRNA synthetase 2, mitochondrial)
- Hars1 (histidyl-tRNA synthetase 1)
- Mocs3 (molybdenum cofactor synthesis 3)
- Acsl4 (acyl-CoA synthetase long-chain family member 4)
- Atp5f1b (ATP synthase F1 subunit beta)
- Acss1 (acyl-CoA synthetase short-chain family member 1)
- Naprt (nicotinate phosphoribosyltransferase)
- Acsm2 (acyl-CoA synthetase medium-chain family member 2)
- Mccc1 (methylcrotonoyl-Coenzyme A carboxylase 1 (alpha))
- Tars2 (threonyl-tRNA synthetase 2, mitochondrial (putative))
- Atp5pd (ATP synthase peripheral stalk subunit d)
- Gars1 (glycyl-tRNA synthetase 1)
- Nars2 (asparaginyl-tRNA synthetase 2 (mitochondrial)(putative))
- Vars2 (valyl-tRNA synthetase 2, mitochondrial)
- Acss2 (acyl-CoA synthetase short-chain family member 2)
- Atp5pf (ATP synthase peripheral stalk subunit F6)
- Atp5po (ATP synthase peripheral stalk subunit OSCP)
- Slc27a1 (solute carrier family 27 (fatty acid transporter), member 1)
- Ass1 (argininosuccinate synthetase 1)
- Slc27a3 (solute carrier family 27 (fatty acid transporter), member 3)
- Acsl6 (acyl-CoA synthetase long-chain family member 6)

Identifier: GO:0016874
Synonyms: synthetase activity
Parent terms: is a catalytic activity
Child terms with annotated genes: ligase activity, forming carbon-oxygen bonds (41); ligase activity, forming carbon-sulfur bonds (40); ligase activity, forming carbon-nitrogen bonds (47); ligase activity, forming carbon-carbon bonds (7); ligase activity, forming phosphoric ester bonds (9); proton-transporting ATP synthase activity, rotational mechanism (15)
